Neointima
Mus musculus, Rat Genome Database disease ontology annotations

The new and thickened layer of scar tissue that forms on a PROSTHESIS, or as a result of vessel injury especially following ANGIOPLASTY or stent placement.

Identifier: DOID:9002514
Synonyms: Neointima Formation; Neointimas
Parent terms: is a Pathologic Processes; is a Intimal Hyperplasia
Evidence codes: IDA direct assay; IEP expression pattern; IMP mutant phenotype; ISO sequence orthology

Genes annotated directly (58):
- Fgfr1 (fibroblast growth factor receptor 1): ISO PMID:15072997
- Cybb (cytochrome b-245, beta polypeptide): treatment, ISO PMID:20485380
- Nrg1 (neuregulin 1): ISO PMID:17438359
- Carmn (cardiac mesoderm enhancer-associated non-coding RNA): ameliorates, ISO PMID:34694145 | exacerbates, IMP PMID:34694145
- Yy1 (YY1 transcription factor): treatment, ISO PMID:21030713
- Myb (Myb proto-oncogene, transcription factor): treatment, ISO PMID:10438864
- Ssh1 (slingshot protein phosphatase 1): ISO PMID:21868701
- Serpine1 (serine (or cysteine) peptidase inhibitor, clade E, member 1): ISO PMID:19574558 | treatment, ISO PMID:18091579
- Pin1 (peptidyl-prolyl cis/trans isomerase, NIMA-interacting 1): IMP PMID:20307651
- Fgf2 (fibroblast growth factor 2): ISO PMID:8808969
- Parp1 (poly (ADP-ribose) polymerase family, member 1): ISO PMID:15044192
- Pkn1 (protein kinase N1): ameliorates, ISO PMID:22893700
- Igf1 (insulin-like growth factor 1): ISO PMID:12791939
- F3 (coagulation factor III, tissue factor): treatment, ISO PMID:22140576
- Ptk2b (PTK2 protein tyrosine kinase 2 beta): ISO PMID:22922962
- Flt1 (FMS-like tyrosine kinase 1): ISO PMID:9400373 | treatment, ISO PMID:22814749
- Lgals3 (lectin, galactose binding, soluble 3): ISO PMID:9688561
- Mir126b (microRNA 126b): ameliorates, ISO PMID:31964421
- Axl (AXL receptor tyrosine kinase): ISO PMID:9758639
- Mmp9 (matrix metallopeptidase 9): ISO from CTD PMID:17964422 | treatment, ISO PMID:23344254
- Drd4 (dopamine receptor D4): treatment, ISO PMID:24888351
- Atp2a2 (ATPase, Ca++ transporting, cardiac muscle, slow twitch 2): treatment, ISO PMID:23535897
- Mmp2 (matrix metallopeptidase 2): ISO from CTD PMID:17964422 | treatment, ISO PMID:23344254
- Tfpi (tissue factor pathway inhibitor): ISO PMID:10521388 | treatment, ISO PMID:22140576
- Poldip2 (polymerase (DNA-directed), delta interacting protein 2): IMP PMID:30237457
- Pdgfra (platelet derived growth factor receptor, alpha polypeptide): treatment, ISO PMID:9323080
- Epc1 (enhancer of polycomb homolog 1): treatment, IDA PMID:22398275
- Mir125a (microRNA 125a): treatment, ISO PMID:30156956
- Klf5 (Kruppel-like transcription factor 5): ISO PMID:10417400; ISO from CTD PMID:16224062
- Anxa2 (annexin A2): ISO from CTD PMID:21204247
- Stim1 (stromal interaction molecule 1): ameliorates, ISO PMID:19107116
- Timm44 (translocase of inner mitochondrial membrane 44): treatment, IMP PMID:16186389
- Spon2 (spondin 2, extracellular matrix protein): IMP PMID:25751394; ISO PMID:25751394
- S1pr1 (sphingosine-1-phosphate receptor 1): ISO from CTD PMID:29609002
- Akt1 (Akt serine/threonine kinase 1): IMP PMID:25751394
- Atp7a (ATPase, copper transporting, alpha polypeptide): ISO from CTD PMID:20671235
- Gas6 (growth arrest specific 6): ISO PMID:9758639
- Irf8 (interferon regulatory factor 8): ameliorates, IMP PMID:24248596
- Iqgap1 (IQ motif containing GTPase activating protein 1): IMP PMID:23657573
- Map3k5 (mitogen-activated protein kinase kinase kinase 5): treatment, ISO PMID:14638553
- Gata2 (GATA binding protein 2): ISO from CTD PMID:28569748
- Pdgfrb (platelet derived growth factor receptor, beta polypeptide): treatment, ISO PMID:9323080
- Pak1 (p21 (RAC1) activated kinase 1): ISO PMID:19359598; ISO PMID:22922962
- Entpd1 (ectonucleoside triphosphate diphosphohydrolase 1): treatment, ISO PMID:18485080
- Hmox1 (heme oxygenase 1): treatment, ISO PMID:21804207
- Selp (selectin, platelet): treatment, ISO PMID:12377736
- Becn1 (beclin 1, autophagy related): ISO PMID:25238224
- Agt (angiotensinogen): ISO from CTD PMID:19258495
- Stat4 (signal transducer and activator of transcription 4): treatment, ISO PMID:16118253
- Ece1 (endothelin converting enzyme 1): ISO PMID:8575076
- Senp1 (SUMO1/sentrin specific peptidase 1): ISO from CTD PMID:28569748
- Ptprc (protein tyrosine phosphatase receptor type C): treatment, ISO PMID:12377736
- Ager (advanced glycosylation end product-specific receptor): treatment, ISO PMID:24132651
- Foxo4 (forkhead box O4): IEP PMID:16054032; IMP PMID:17242183
- Erbb4 (erb-b2 receptor tyrosine kinase 4): ISO PMID:17438359
- Clu (clusterin): IMP PMID:19696405; IMP PMID:20032585
- Nqo2 (N-ribosyldihydronicotinamide quinone reductase 2): ISO PMID:22508052
- Pdgfb (platelet derived growth factor subunit B): ISO PMID:8585266
